Stress cardiomyopathy
Homo sapiens, Enrichr library Rare Diseases GeneRIF Gene Lists

Set type: genes associated with a disease
Resource: https://www.ncbi.nlm.nih.gov/gene/about-generif

Genes (176):
PTEN, BMP7, VWF, TTR, AKT1, AGK, RAC1, AR, DSP, PRKAA1, CBL, ABCC9, DES, SGCD, TXNRD2, TXN2, ABCB10, PRKACA, CTSD, NOL3, SGK1, TNC, FADS2, SOD2, PLN,
PEPD, ATP2A1, TWNK, ADRA2C, HIF1A, BEX1, DFFA, HMCN1, HCN4, MAPK1, KHK, VHL, FOXO1, NNT, LRRC39, LDB3, NPY, DMPK, UTRN, MIR133A1, CHRM2, FHL1, MEF2C, COX15, ABRA,
ACE2, NPPB, ADRB1, HSPB7, PON1, ACP1, IL6, TNNI3K, MIR1-1, COX10, FLT1, TLR4, PLA2G7, PTN, CFL2, ACTC1, PARK7, IL33R, TNNI3, ITGB1BP2, KEAP1, CYLD, TXN, TCF7L2, POLG,
LGALS3, NR3C2, PLCB1, LMNA, TRPM2, EGFR, MYC, SLC25A4, CASP3, SF3B1, NUB1, BIN1, SMARCA4, NCAM1, SCN5A, HRAS, CLPP, ADRB2, HDAC5, ESR2, TPM1, TIMM22, STAT3, TTN, PPP1R13L,
TERF2IP, IL1B, DYSF, ADORA2A, RBM20, HMOX1, CAPG, MTTP, BANF1, PPARGC1A, NPPA, BCL2, FMR1, ESR1, LUM, VEGFA, TNF, STK4, CKM, FXN, MMP8, JUP, CRYAB, RYR2, TBX19,
BMP10, FLNC, GRK5, IL10, DNAJC19, PROC, PRL, EMD, MAP3K5, HRC, TCAP, SIRT1, BECN1, CTNNB1, CCL2, HSPB1, SRXN1, FKBP1B, HSPB6, MYPN, PKP2, MLIP, PRKAA2, BAG3, TGFB1,
TAFAZZIN, KCNJ11, GAB1, ATP2A2, CNR1, OLR1, XYLT1, ATP2A3, MTO1, KLK1, TIMM50, TNNC1, PRKAG2, GDF15, MT2A, KCNH2, CSRP3, PGM1, GNAS, TIMP1, HSPB2, OGG1, TNNT2, NFE2L2, MEF2A,
CRP
